regulation of stem cell division (GO:2000035)
Homo sapiens, miEAA, GO Annotations indirect mature

microRNAs (186):
hsa-let-7a-5p hsa-let-7b-5p hsa-let-7c-5p hsa-let-7d-5p hsa-let-7e-5p hsa-let-7f-5p hsa-let-7g-5p hsa-let-7i-5p hsa-miR-106b-5p hsa-miR-1193 hsa-miR-1200 hsa-miR-1227-5p hsa-miR-124-3p hsa-miR-1252-3p hsa-miR-125a-3p hsa-miR-125b-5p hsa-miR-126-5p hsa-miR-1276 hsa-miR-1277-5p hsa-miR-128-1-5p hsa-miR-128-2-5p hsa-miR-1294 hsa-miR-130a-3p hsa-miR-130b-3p hsa-miR-132-3p
hsa-miR-137-3p hsa-miR-142-3p hsa-miR-17-3p hsa-miR-17-5p hsa-miR-181a-5p hsa-miR-181b-5p hsa-miR-181c-5p hsa-miR-181d-5p hsa-miR-18a-5p hsa-miR-190a-3p hsa-miR-192-5p hsa-miR-19b-3p hsa-miR-20a-5p hsa-miR-20b-3p hsa-miR-20b-5p hsa-miR-21-5p hsa-miR-212-3p hsa-miR-214-3p hsa-miR-215-5p hsa-miR-218-5p hsa-miR-219a-1-3p hsa-miR-219a-2-3p hsa-miR-219b-3p hsa-miR-223-5p hsa-miR-224-5p
hsa-miR-2392 hsa-miR-26b-5p hsa-miR-29a-3p hsa-miR-29b-3p hsa-miR-301a-3p hsa-miR-301b-3p hsa-miR-302f hsa-miR-30a-5p hsa-miR-30b-5p hsa-miR-30c-5p hsa-miR-30d-5p hsa-miR-30e-5p hsa-miR-3150b-3p hsa-miR-3151-5p hsa-miR-3179 hsa-miR-3187-3p hsa-miR-320a-3p hsa-miR-329-3p hsa-miR-335-5p hsa-miR-33a-5p hsa-miR-342-5p hsa-miR-3529-5p hsa-miR-3619-5p hsa-miR-362-3p hsa-miR-3664-5p
hsa-miR-3666 hsa-miR-378a-5p hsa-miR-379-5p hsa-miR-382-3p hsa-miR-3924 hsa-miR-3927-3p hsa-miR-3934-5p hsa-miR-3936 hsa-miR-3941 hsa-miR-410-3p hsa-miR-4251 hsa-miR-4271 hsa-miR-4295 hsa-miR-4311 hsa-miR-4316 hsa-miR-4324 hsa-miR-4433a-3p hsa-miR-4435 hsa-miR-4436a hsa-miR-4455 hsa-miR-4458 hsa-miR-4495 hsa-miR-4500 hsa-miR-4517 hsa-miR-4524b-3p
hsa-miR-4529-5p hsa-miR-454-3p hsa-miR-4635 hsa-miR-4641 hsa-miR-4642 hsa-miR-4651 hsa-miR-4664-5p hsa-miR-4689 hsa-miR-4690-3p hsa-miR-4695-5p hsa-miR-4700-3p hsa-miR-4701-5p hsa-miR-4722-5p hsa-miR-4725-3p hsa-miR-4731-5p hsa-miR-4784 hsa-miR-4789-3p hsa-miR-4795-3p hsa-miR-4796-3p hsa-miR-4803 hsa-miR-488-5p hsa-miR-496 hsa-miR-5000-3p hsa-miR-5008-5p hsa-miR-5011-5p
hsa-miR-511-3p hsa-miR-519d-3p hsa-miR-520d-5p hsa-miR-524-5p hsa-miR-544b hsa-miR-548az-5p hsa-miR-548c-3p hsa-miR-548s hsa-miR-548t-5p hsa-miR-552-3p hsa-miR-5583-3p hsa-miR-5589-5p hsa-miR-5685 hsa-miR-5691 hsa-miR-5692b hsa-miR-5692c hsa-miR-571 hsa-miR-580-3p hsa-miR-583 hsa-miR-587 hsa-miR-588 hsa-miR-590-3p hsa-miR-603 hsa-miR-608 hsa-miR-6165
hsa-miR-671-5p hsa-miR-6737-5p hsa-miR-6747-5p hsa-miR-6748-5p hsa-miR-6762-5p hsa-miR-6768-5p hsa-miR-6769a-5p hsa-miR-6769b-5p hsa-miR-6780b-5p hsa-miR-6781-5p hsa-miR-6782-5p hsa-miR-6783-5p hsa-miR-6805-3p hsa-miR-6808-3p hsa-miR-6812-5p hsa-miR-6819-5p hsa-miR-6831-5p hsa-miR-6840-3p hsa-miR-6845-5p hsa-miR-6856-3p hsa-miR-6858-5p hsa-miR-6864-5p hsa-miR-6877-5p hsa-miR-7109-3p hsa-miR-7155-5p
hsa-miR-744-5p hsa-miR-7515 hsa-miR-758-3p hsa-miR-761 hsa-miR-764 hsa-miR-7973 hsa-miR-8069 hsa-miR-8485 hsa-miR-891b hsa-miR-93-5p hsa-miR-98-5p
